Phenotype: optic vesicle formation
Species: Danio rerio
Database: ZFIN single-gene phenotypes, by affected structure or process
Description: The developmental process pertaining to the initial formation of the optic vesicle from the lateral wall of the forebrain. This process begins with the specific processes that contribute to the appearance of the vesicle and ends when the vesicle has evaginated. The optic vesicle is the evagination of neurectoderm that precedes formation of the optic cup.
Identifier: GO:0003403
Parent terms: is a anatomical structure formation involved in morphogenesis; part of optic vesicle morphogenesis; part of embryonic camera-type eye formation
Aspect: biological process

Genes whose perturbation gives this phenotype (2):
- plxna2 (plexin A2): (decreased process quality) WT + MO1-plxna2 ZDB-PUB-140612-6; (decreased process quality) zf460Tg + MO1-plxna2 ZDB-PUB-140612-6
- sema6a (sema domain, transmembrane domain (TM), and cytoplasmic domain, (semaphorin) 6A): (decreased process quality) zf460Tg + MO1-sema6a ZDB-PUB-140612-6
